Organism: Homo sapiens
Source: Harmonizome dataset Pathway Commons Protein-Protein Interactions
Set type: interacting protein
Association: protein-protein associations from low-throughput or high-throughput protein-protein interaction data
Measurement: association by data aggregation

Genes (79):
- ACTB (actin beta)
- AIFM1 (apoptosis inducing factor mitochondria associated 1)
- AKAP1 (A-kinase anchoring protein 1)
- AKAP11 (A-kinase anchoring protein 11)
- AKAP5 (A-kinase anchoring protein 5)
- AKAP7 (A-kinase anchoring protein 7)
- AKAP9 (A-kinase anchoring protein 9)
- ALB (albumin)
- CALM1 (calmodulin 1)
- CCT2 (chaperonin containing TCP1 subunit 2)
- CCT3 (chaperonin containing TCP1 subunit 3)
- CCT8 (chaperonin containing TCP1 subunit 8)
- CDK5RAP2 (CDK5 regulatory subunit associated protein 2)
- CMBL (carboxymethylenebutenolidase homolog)
- CUL3 (cullin 3)
- DDX1 (DEAD-box helicase 1)
- EEF1A1 (eukaryotic translation elongation factor 1 alpha 1)
- ELAVL1 (ELAV like RNA binding protein 1)
- FAM120A (family with sequence similarity 120 member A)
- FASN (fatty acid synthase)
- FH (fumarate hydratase)
- FLNA (filamin A)
- FUS (FUS DNA/RNA binding protein)
- GAPDH (glyceraldehyde-3-phosphate dehydrogenase)
- GCDH (glutaryl-CoA dehydrogenase)
- GSTP1 (glutathione S-transferase pi 1)
- HADH (hydroxyacyl-CoA dehydrogenase)
- HNRNPA0 (heterogeneous nuclear ribonucleoprotein A0)
- HNRNPA1 (heterogeneous nuclear ribonucleoprotein A1)
- HNRNPD (heterogeneous nuclear ribonucleoprotein D)
- HNRNPDL (heterogeneous nuclear ribonucleoprotein D like)
- HNRNPR (heterogeneous nuclear ribonucleoprotein R)
- HNRNPU (heterogeneous nuclear ribonucleoprotein U)
- HNRNPUL1 (heterogeneous nuclear ribonucleoprotein U like 1)
- HSP90AA1 (heat shock protein 90 alpha family class A member 1)
- HSPA1B (heat shock protein family A (Hsp70) member 1B)
- HSPA1L (heat shock protein family A (Hsp70) member 1 like)
- HSPA6 (heat shock protein family A (Hsp70) member 6)
- HSPA8 (heat shock protein family A (Hsp70) member 8)
- HSPB1 (heat shock protein family B (small) member 1)
- HSPD1 (heat shock protein family D (Hsp60) member 1)
- ILF3 (interleukin enhancer binding factor 3)
- IQGAP1 (IQ motif containing GTPase activating protein 1)
- LDHA (lactate dehydrogenase A)
- LDHB (lactate dehydrogenase B)
- MAP2 (microtubule associated protein 2)
- MAPRE1 (microtubule associated protein RP/EB family member 1)
- MYH9 (myosin heavy chain 9)
- NME2 (NME/NM23 nucleoside diphosphate kinase 2)
- PALM2AKAP2 (PALM2 and AKAP2 fusion)
- PDE4DIP (phosphodiesterase 4D interacting protein)
- PKM (pyruvate kinase M1/2)
- PRDX1 (peroxiredoxin 1)
- PRKAR1A (protein kinase cAMP-dependent type I regulatory subunit alpha)
- PRKAR1B (protein kinase cAMP-dependent type I regulatory subunit beta)
- PRKAR2A (protein kinase cAMP-dependent type II regulatory subunit alpha)
- PRKAR2B (protein kinase cAMP-dependent type II regulatory subunit beta)
- PRKG1 (protein kinase cGMP-dependent 1)
- PTGR3 (prostaglandin reductase 3)
- PYCR2 (pyrroline-5-carboxylate reductase 2)
- RPL13 (ribosomal protein L13)
- RPL18 (ribosomal protein L18)
- RPL4 (ribosomal protein L4)
- RPS13 (ribosomal protein S13)
- RPS16 (ribosomal protein S16)
- RPS18 (ribosomal protein S18)
- RPS2 (ribosomal protein S2)
- RPS3 (ribosomal protein S3)
- RPS4X (ribosomal protein S4 X-linked)
- RTCB (RNA 2',3'-cyclic phosphate and 5'-OH ligase)
- SUMO1 (small ubiquitin like modifier 1)
- SYNCRIP (synaptotagmin binding cytoplasmic RNA interacting protein)
- TUBA1A (tubulin alpha 1a)
- TUBB (tubulin beta class I)
- TUBB4B (tubulin beta 4B class IVb)
- TUBB8 (tubulin beta 8 class VIII)
- UBC (ubiquitin C)
- UBE2G2 (ubiquitin conjugating enzyme E2 G2)
- VIM (vimentin)

Gene list: CPOX
coproporphyrinogen oxidase. The protein encoded by this gene is the sixth enzyme of the heme biosynthetic pathway. The encoded enzyme is soluble and found in the intermembrane space of mitochondria. This enzyme catalyzes the stepwise oxidative decarboxylation of coproporphyrinogen III to protoporphyrinogen IX, a precursor of heme. Defects in this gene are a cause of hereditary coproporphyria (HCP).[provided by RefSeq, Oct 2009] (NCBI Entrez Gene Database, 1371)
Link: http://www.ncbi.nlm.nih.gov/gene/1371
